positive regulation of cell population proliferation (GO:0008284) (part 1 of 2)
Homo sapiens, miEAA, GO Annotations indirect mature

microRNAs (2245):
hsa-let-7a-2-3p hsa-let-7a-3p hsa-let-7a-5p hsa-let-7b-3p hsa-let-7b-5p hsa-let-7c-3p hsa-let-7c-5p hsa-let-7d-5p hsa-let-7e-5p hsa-let-7f-1-3p hsa-let-7f-2-3p hsa-let-7f-5p hsa-let-7g-3p hsa-let-7g-5p hsa-let-7i-3p hsa-let-7i-5p hsa-miR-1-3p hsa-miR-1-5p hsa-miR-100-3p hsa-miR-100-5p hsa-miR-101-3p hsa-miR-101-5p hsa-miR-103a-2-5p hsa-miR-103a-3p hsa-miR-105-5p
hsa-miR-106a-3p hsa-miR-106a-5p hsa-miR-106b-3p hsa-miR-106b-5p hsa-miR-107 hsa-miR-10a-3p hsa-miR-10a-5p hsa-miR-10b-3p hsa-miR-10b-5p hsa-miR-1178-3p hsa-miR-1178-5p hsa-miR-1180-3p hsa-miR-1182 hsa-miR-1183 hsa-miR-1184 hsa-miR-1185-1-3p hsa-miR-1185-2-3p hsa-miR-1185-5p hsa-miR-1193 hsa-miR-1197 hsa-miR-1199-3p hsa-miR-1199-5p hsa-miR-1200 hsa-miR-1203 hsa-miR-1205
hsa-miR-1206 hsa-miR-1207-3p hsa-miR-1207-5p hsa-miR-1208 hsa-miR-122-3p hsa-miR-122-5p hsa-miR-1224-3p hsa-miR-1224-5p hsa-miR-1225-3p hsa-miR-1225-5p hsa-miR-1226-3p hsa-miR-1226-5p hsa-miR-1227-3p hsa-miR-1227-5p hsa-miR-1228-3p hsa-miR-1228-5p hsa-miR-1229-3p hsa-miR-1229-5p hsa-miR-122b-3p hsa-miR-1231 hsa-miR-1233-3p hsa-miR-1233-5p hsa-miR-1234-3p hsa-miR-1236-3p hsa-miR-1236-5p
hsa-miR-1237-3p hsa-miR-1237-5p hsa-miR-1238-3p hsa-miR-1238-5p hsa-miR-124-3p hsa-miR-124-5p hsa-miR-1244 hsa-miR-1245a hsa-miR-1245b-3p hsa-miR-1245b-5p hsa-miR-1247-3p hsa-miR-1247-5p hsa-miR-1248 hsa-miR-1249-5p hsa-miR-1250-3p hsa-miR-1250-5p hsa-miR-1251-3p hsa-miR-1251-5p hsa-miR-1252-3p hsa-miR-1252-5p hsa-miR-1253 hsa-miR-1255a hsa-miR-1255b-5p hsa-miR-1256 hsa-miR-1257
hsa-miR-125a-3p hsa-miR-125a-5p hsa-miR-125b-1-3p hsa-miR-125b-2-3p hsa-miR-125b-5p hsa-miR-126-3p hsa-miR-126-5p hsa-miR-1260a hsa-miR-1260b hsa-miR-1261 hsa-miR-1262 hsa-miR-1263 hsa-miR-1264 hsa-miR-1265 hsa-miR-1266-3p hsa-miR-1266-5p hsa-miR-1267 hsa-miR-1268a hsa-miR-1268b hsa-miR-127-3p hsa-miR-127-5p hsa-miR-1270 hsa-miR-1271-3p hsa-miR-1271-5p hsa-miR-1272
hsa-miR-1273h-5p hsa-miR-1275 hsa-miR-1276 hsa-miR-1277-3p hsa-miR-1277-5p hsa-miR-1278 hsa-miR-1279 hsa-miR-128-1-5p hsa-miR-128-2-5p hsa-miR-128-3p hsa-miR-1281 hsa-miR-1283 hsa-miR-1284 hsa-miR-1285-3p hsa-miR-1285-5p hsa-miR-1286 hsa-miR-1287-3p hsa-miR-1287-5p hsa-miR-1288-3p hsa-miR-1288-5p hsa-miR-1289 hsa-miR-129-1-3p hsa-miR-129-2-3p hsa-miR-129-5p hsa-miR-1290
hsa-miR-1291 hsa-miR-1292-3p hsa-miR-1292-5p hsa-miR-1293 hsa-miR-1294 hsa-miR-1295a hsa-miR-1295b-3p hsa-miR-1295b-5p hsa-miR-1296-3p hsa-miR-1296-5p hsa-miR-1297 hsa-miR-1298-5p hsa-miR-1299 hsa-miR-1301-3p hsa-miR-1302 hsa-miR-1303 hsa-miR-1304-3p hsa-miR-1304-5p hsa-miR-1305 hsa-miR-1306-3p hsa-miR-1306-5p hsa-miR-1307-3p hsa-miR-130a-3p hsa-miR-130a-5p hsa-miR-130b-3p
hsa-miR-130b-5p hsa-miR-132-3p hsa-miR-132-5p hsa-miR-1321 hsa-miR-1322 hsa-miR-1323 hsa-miR-1324 hsa-miR-133a-3p hsa-miR-133a-5p hsa-miR-133b hsa-miR-134-3p hsa-miR-134-5p hsa-miR-1343-3p hsa-miR-1343-5p hsa-miR-135a-3p hsa-miR-135a-5p hsa-miR-135b-5p hsa-miR-136-3p hsa-miR-136-5p hsa-miR-137-3p hsa-miR-138-1-3p hsa-miR-138-5p hsa-miR-139-3p hsa-miR-139-5p hsa-miR-140-3p
hsa-miR-140-5p hsa-miR-141-3p hsa-miR-141-5p hsa-miR-142-3p hsa-miR-142-5p hsa-miR-143-3p hsa-miR-143-5p hsa-miR-144-3p hsa-miR-145-3p hsa-miR-145-5p hsa-miR-1468-3p hsa-miR-1468-5p hsa-miR-1469 hsa-miR-146a-3p hsa-miR-146a-5p hsa-miR-146b-3p hsa-miR-146b-5p hsa-miR-1470 hsa-miR-1471 hsa-miR-147a hsa-miR-148a-3p hsa-miR-148a-5p hsa-miR-148b-3p hsa-miR-149-3p hsa-miR-149-5p
hsa-miR-150-3p hsa-miR-150-5p hsa-miR-151a-3p hsa-miR-151a-5p hsa-miR-151b hsa-miR-152-3p hsa-miR-152-5p hsa-miR-153-3p hsa-miR-153-5p hsa-miR-1537-3p hsa-miR-1537-5p hsa-miR-1538 hsa-miR-1539 hsa-miR-154-5p hsa-miR-155-3p hsa-miR-155-5p hsa-miR-1587 hsa-miR-15a-3p hsa-miR-15a-5p hsa-miR-15b-3p hsa-miR-15b-5p hsa-miR-16-1-3p hsa-miR-16-2-3p hsa-miR-16-5p hsa-miR-17-3p
hsa-miR-17-5p hsa-miR-181a-5p hsa-miR-181b-2-3p hsa-miR-181b-3p hsa-miR-181b-5p hsa-miR-181c-3p hsa-miR-181c-5p hsa-miR-181d-3p hsa-miR-181d-5p hsa-miR-182-3p hsa-miR-182-5p hsa-miR-1825 hsa-miR-1827 hsa-miR-183-3p hsa-miR-183-5p hsa-miR-184 hsa-miR-185-3p hsa-miR-185-5p hsa-miR-186-3p hsa-miR-186-5p hsa-miR-187-3p hsa-miR-187-5p hsa-miR-188-3p hsa-miR-188-5p hsa-miR-18a-3p
hsa-miR-18a-5p hsa-miR-18b-5p hsa-miR-1908-3p hsa-miR-1908-5p hsa-miR-1909-3p hsa-miR-190a-3p hsa-miR-190a-5p hsa-miR-190b-5p hsa-miR-191-3p hsa-miR-191-5p hsa-miR-1910-3p hsa-miR-1910-5p hsa-miR-1911-3p hsa-miR-1911-5p hsa-miR-1912-3p hsa-miR-1913 hsa-miR-1914-3p hsa-miR-1915-3p hsa-miR-1915-5p hsa-miR-192-3p hsa-miR-192-5p hsa-miR-193a-3p hsa-miR-193a-5p hsa-miR-193b-3p hsa-miR-193b-5p
hsa-miR-194-3p hsa-miR-194-5p hsa-miR-195-3p hsa-miR-195-5p hsa-miR-196a-3p hsa-miR-196a-5p hsa-miR-196b-5p hsa-miR-197-3p hsa-miR-197-5p hsa-miR-1972 hsa-miR-1976 hsa-miR-198 hsa-miR-199a-3p hsa-miR-199a-5p hsa-miR-199b-3p hsa-miR-199b-5p hsa-miR-19a-3p hsa-miR-19a-5p hsa-miR-19b-1-5p hsa-miR-19b-2-5p hsa-miR-19b-3p hsa-miR-200a-3p hsa-miR-200a-5p hsa-miR-200b-3p hsa-miR-200b-5p
hsa-miR-200c-3p hsa-miR-200c-5p hsa-miR-202-3p hsa-miR-202-5p hsa-miR-203a-3p hsa-miR-203a-5p hsa-miR-203b-3p hsa-miR-203b-5p hsa-miR-204-3p hsa-miR-204-5p hsa-miR-205-3p hsa-miR-205-5p hsa-miR-2052 hsa-miR-2053 hsa-miR-2054 hsa-miR-206 hsa-miR-208a-3p hsa-miR-208a-5p hsa-miR-208b-3p hsa-miR-208b-5p hsa-miR-20a-3p hsa-miR-20a-5p hsa-miR-20b-3p hsa-miR-20b-5p hsa-miR-21-3p
hsa-miR-21-5p hsa-miR-211-3p hsa-miR-211-5p hsa-miR-2110 hsa-miR-2113 hsa-miR-2114-3p hsa-miR-2114-5p hsa-miR-2115-3p hsa-miR-2115-5p hsa-miR-2116-3p hsa-miR-2116-5p hsa-miR-212-3p hsa-miR-212-5p hsa-miR-214-3p hsa-miR-214-5p hsa-miR-215-3p hsa-miR-215-5p hsa-miR-216a-3p hsa-miR-216a-5p hsa-miR-216b-3p hsa-miR-216b-5p hsa-miR-217-5p hsa-miR-218-1-3p hsa-miR-218-2-3p hsa-miR-218-5p
hsa-miR-219a-1-3p hsa-miR-219a-2-3p hsa-miR-219a-5p hsa-miR-219b-3p hsa-miR-22-3p hsa-miR-22-5p hsa-miR-221-3p hsa-miR-221-5p hsa-miR-222-3p hsa-miR-222-5p hsa-miR-223-3p hsa-miR-223-5p hsa-miR-224-3p hsa-miR-224-5p hsa-miR-2276-3p hsa-miR-2276-5p hsa-miR-2277-3p hsa-miR-2278 hsa-miR-2355-3p hsa-miR-2392 hsa-miR-23a-3p hsa-miR-23a-5p hsa-miR-23b-3p hsa-miR-23b-5p hsa-miR-23c
hsa-miR-24-1-5p hsa-miR-24-2-5p hsa-miR-24-3p hsa-miR-2467-3p hsa-miR-2467-5p hsa-miR-25-3p hsa-miR-25-5p hsa-miR-2681-3p hsa-miR-2681-5p hsa-miR-2682-3p hsa-miR-2682-5p hsa-miR-26a-1-3p hsa-miR-26a-2-3p hsa-miR-26a-5p hsa-miR-26b-3p hsa-miR-26b-5p hsa-miR-27a-3p hsa-miR-27a-5p hsa-miR-27b-3p hsa-miR-28-3p hsa-miR-28-5p hsa-miR-2861 hsa-miR-2909 hsa-miR-296-3p hsa-miR-296-5p
hsa-miR-297 hsa-miR-298 hsa-miR-299-3p hsa-miR-299-5p hsa-miR-29a-3p hsa-miR-29a-5p hsa-miR-29b-1-5p hsa-miR-29b-2-5p hsa-miR-29b-3p hsa-miR-29c-3p hsa-miR-300 hsa-miR-301a-3p hsa-miR-301a-5p hsa-miR-301b-3p hsa-miR-301b-5p hsa-miR-302a-3p hsa-miR-302a-5p hsa-miR-302b-3p hsa-miR-302b-5p hsa-miR-302c-3p hsa-miR-302c-5p hsa-miR-302d-3p hsa-miR-302d-5p hsa-miR-302e hsa-miR-302f
hsa-miR-3064-3p hsa-miR-3064-5p hsa-miR-3065-3p hsa-miR-3065-5p hsa-miR-3074-5p hsa-miR-30a-3p hsa-miR-30a-5p hsa-miR-30b-3p hsa-miR-30b-5p hsa-miR-30c-1-3p hsa-miR-30c-2-3p hsa-miR-30c-5p hsa-miR-30d-3p hsa-miR-30d-5p hsa-miR-30e-3p hsa-miR-30e-5p hsa-miR-31-3p hsa-miR-31-5p hsa-miR-3115 hsa-miR-3116 hsa-miR-3117-5p hsa-miR-3118 hsa-miR-3119 hsa-miR-3120-3p hsa-miR-3120-5p
hsa-miR-3121-3p hsa-miR-3121-5p hsa-miR-3122 hsa-miR-3123 hsa-miR-3124-3p hsa-miR-3125 hsa-miR-3126-5p hsa-miR-3127-3p hsa-miR-3127-5p hsa-miR-3128 hsa-miR-3129-3p hsa-miR-3129-5p hsa-miR-3130-3p hsa-miR-3131 hsa-miR-3132 hsa-miR-3133 hsa-miR-3134 hsa-miR-3135a hsa-miR-3135b hsa-miR-3136-3p hsa-miR-3136-5p hsa-miR-3137 hsa-miR-3138 hsa-miR-3139 hsa-miR-3140-3p
hsa-miR-3140-5p hsa-miR-3141 hsa-miR-3142 hsa-miR-3143 hsa-miR-3144-3p hsa-miR-3144-5p hsa-miR-3145-5p hsa-miR-3146 hsa-miR-3147 hsa-miR-3148 hsa-miR-3149 hsa-miR-3150a-3p hsa-miR-3150a-5p hsa-miR-3150b-3p hsa-miR-3150b-5p hsa-miR-3151-5p hsa-miR-3152-3p hsa-miR-3152-5p hsa-miR-3153 hsa-miR-3154 hsa-miR-3156-3p hsa-miR-3156-5p hsa-miR-3157-5p hsa-miR-3158-3p hsa-miR-3158-5p
hsa-miR-3159 hsa-miR-3160-3p hsa-miR-3160-5p hsa-miR-3161 hsa-miR-3162-3p hsa-miR-3163 hsa-miR-3164 hsa-miR-3165 hsa-miR-3166 hsa-miR-3167 hsa-miR-3170 hsa-miR-3173-3p hsa-miR-3174 hsa-miR-3175 hsa-miR-3176 hsa-miR-3177-3p hsa-miR-3177-5p hsa-miR-3178 hsa-miR-3179 hsa-miR-3180 hsa-miR-3180-3p hsa-miR-3180-5p hsa-miR-3182 hsa-miR-3183 hsa-miR-3184-3p
hsa-miR-3184-5p hsa-miR-3185 hsa-miR-3187-3p hsa-miR-3187-5p hsa-miR-3188 hsa-miR-3189-3p hsa-miR-3189-5p hsa-miR-3190-5p hsa-miR-3191-3p hsa-miR-3191-5p hsa-miR-3192-5p hsa-miR-3193 hsa-miR-3194-3p hsa-miR-3194-5p hsa-miR-3196 hsa-miR-3197 hsa-miR-3198 hsa-miR-3199 hsa-miR-32-3p hsa-miR-32-5p hsa-miR-3200-3p hsa-miR-3200-5p hsa-miR-3201 hsa-miR-3202 hsa-miR-320a-3p
hsa-miR-320b hsa-miR-320c hsa-miR-320d hsa-miR-320e hsa-miR-323a-3p hsa-miR-323b-3p hsa-miR-323b-5p hsa-miR-324-3p hsa-miR-324-5p hsa-miR-325 hsa-miR-326 hsa-miR-328-3p hsa-miR-328-5p hsa-miR-329-3p hsa-miR-329-5p hsa-miR-330-3p hsa-miR-330-5p hsa-miR-331-3p hsa-miR-331-5p hsa-miR-335-3p hsa-miR-335-5p hsa-miR-337-3p hsa-miR-338-3p hsa-miR-338-5p hsa-miR-339-3p
hsa-miR-339-5p hsa-miR-33a-3p hsa-miR-33a-5p hsa-miR-33b-3p hsa-miR-33b-5p hsa-miR-340-3p hsa-miR-340-5p hsa-miR-342-3p hsa-miR-342-5p hsa-miR-345-3p hsa-miR-345-5p hsa-miR-346 hsa-miR-34a-3p hsa-miR-34a-5p hsa-miR-34b-3p hsa-miR-34b-5p hsa-miR-34c-5p hsa-miR-3529-3p hsa-miR-3529-5p hsa-miR-3605-5p hsa-miR-3606-3p hsa-miR-3606-5p hsa-miR-3609 hsa-miR-361-3p hsa-miR-361-5p
hsa-miR-3611 hsa-miR-3612 hsa-miR-3613-3p hsa-miR-3613-5p hsa-miR-3614-3p hsa-miR-3614-5p hsa-miR-3615 hsa-miR-3616-3p hsa-miR-3616-5p hsa-miR-3617-3p hsa-miR-3617-5p hsa-miR-3618 hsa-miR-3619-3p hsa-miR-3619-5p hsa-miR-362-3p hsa-miR-362-5p hsa-miR-3620-3p hsa-miR-3620-5p hsa-miR-3622a-3p hsa-miR-3622a-5p hsa-miR-3622b-3p hsa-miR-3622b-5p hsa-miR-363-3p hsa-miR-363-5p hsa-miR-3646
hsa-miR-3649 hsa-miR-3650 hsa-miR-3651 hsa-miR-3652 hsa-miR-3655 hsa-miR-3658 hsa-miR-3659 hsa-miR-365a-3p hsa-miR-365a-5p hsa-miR-365b-3p hsa-miR-365b-5p hsa-miR-3660 hsa-miR-3661 hsa-miR-3662 hsa-miR-3663-3p hsa-miR-3663-5p hsa-miR-3664-3p hsa-miR-3664-5p hsa-miR-3665 hsa-miR-3666 hsa-miR-3667-3p hsa-miR-3667-5p hsa-miR-367-3p hsa-miR-367-5p hsa-miR-3670
hsa-miR-3671 hsa-miR-3672 hsa-miR-3674 hsa-miR-3675-3p hsa-miR-3677-5p hsa-miR-3678-5p hsa-miR-3679-3p hsa-miR-3679-5p hsa-miR-3680-3p hsa-miR-3680-5p hsa-miR-3681-3p hsa-miR-3681-5p hsa-miR-3682-3p hsa-miR-3684 hsa-miR-3685 hsa-miR-3686 hsa-miR-3688-3p hsa-miR-3688-5p hsa-miR-3689a-3p hsa-miR-3689a-5p hsa-miR-3689b-3p hsa-miR-3689b-5p hsa-miR-3689c hsa-miR-3689d hsa-miR-3689e
hsa-miR-3689f hsa-miR-369-3p hsa-miR-3690 hsa-miR-3691-3p hsa-miR-3691-5p hsa-miR-3692-3p hsa-miR-3692-5p hsa-miR-370-3p hsa-miR-370-5p hsa-miR-3714 hsa-miR-371a-3p hsa-miR-371a-5p hsa-miR-371b-3p hsa-miR-371b-5p hsa-miR-372-3p hsa-miR-372-5p hsa-miR-373-3p hsa-miR-373-5p hsa-miR-374a-3p hsa-miR-374a-5p hsa-miR-374b-3p hsa-miR-374b-5p hsa-miR-374c-5p hsa-miR-375-3p hsa-miR-376a-3p
hsa-miR-376a-5p hsa-miR-376b-3p hsa-miR-376b-5p hsa-miR-376c-3p hsa-miR-376c-5p hsa-miR-377-3p hsa-miR-377-5p hsa-miR-378a-3p hsa-miR-378a-5p hsa-miR-378b hsa-miR-378c hsa-miR-378d hsa-miR-378e hsa-miR-378f hsa-miR-378h hsa-miR-378i hsa-miR-378j hsa-miR-379-3p hsa-miR-379-5p hsa-miR-380-3p hsa-miR-380-5p hsa-miR-381-3p hsa-miR-381-5p hsa-miR-382-3p hsa-miR-382-5p
hsa-miR-383-3p hsa-miR-383-5p hsa-miR-384 hsa-miR-3907 hsa-miR-3908 hsa-miR-3909 hsa-miR-3910 hsa-miR-3911 hsa-miR-3912-3p hsa-miR-3913-3p hsa-miR-3913-5p hsa-miR-3914 hsa-miR-3915 hsa-miR-3916 hsa-miR-3919 hsa-miR-3921 hsa-miR-3922-3p hsa-miR-3922-5p hsa-miR-3923 hsa-miR-3924 hsa-miR-3925-3p hsa-miR-3925-5p hsa-miR-3926 hsa-miR-3927-3p hsa-miR-3927-5p
hsa-miR-3928-3p hsa-miR-3928-5p hsa-miR-3929 hsa-miR-3934-5p hsa-miR-3935 hsa-miR-3936 hsa-miR-3937 hsa-miR-3938 hsa-miR-3940-3p hsa-miR-3940-5p hsa-miR-3941 hsa-miR-3942-3p hsa-miR-3942-5p hsa-miR-3943 hsa-miR-3944-5p hsa-miR-3945 hsa-miR-3960 hsa-miR-3973 hsa-miR-3975 hsa-miR-3976 hsa-miR-3977 hsa-miR-3978 hsa-miR-409-3p hsa-miR-409-5p hsa-miR-410-3p
hsa-miR-411-3p hsa-miR-411-5p hsa-miR-412-3p hsa-miR-421 hsa-miR-422a hsa-miR-423-3p hsa-miR-423-5p hsa-miR-424-5p hsa-miR-425-3p hsa-miR-425-5p hsa-miR-4251 hsa-miR-4252 hsa-miR-4253 hsa-miR-4254 hsa-miR-4255 hsa-miR-4256 hsa-miR-4257 hsa-miR-4260 hsa-miR-4261 hsa-miR-4262 hsa-miR-4263 hsa-miR-4264 hsa-miR-4265 hsa-miR-4266 hsa-miR-4268
hsa-miR-4269 hsa-miR-4270 hsa-miR-4271 hsa-miR-4272 hsa-miR-4273 hsa-miR-4275 hsa-miR-4276 hsa-miR-4277 hsa-miR-4278 hsa-miR-4279 hsa-miR-4280 hsa-miR-4282 hsa-miR-4283 hsa-miR-4284 hsa-miR-4286 hsa-miR-4287 hsa-miR-4288 hsa-miR-4289 hsa-miR-429 hsa-miR-4290 hsa-miR-4291 hsa-miR-4292 hsa-miR-4293 hsa-miR-4294 hsa-miR-4295
hsa-miR-4296 hsa-miR-4297 hsa-miR-4298 hsa-miR-4299 hsa-miR-4300 hsa-miR-4301 hsa-miR-4302 hsa-miR-4303 hsa-miR-4304 hsa-miR-4306 hsa-miR-4307 hsa-miR-4308 hsa-miR-4309 hsa-miR-431-5p hsa-miR-4310 hsa-miR-4311 hsa-miR-4312 hsa-miR-4313 hsa-miR-4314 hsa-miR-4315 hsa-miR-4316 hsa-miR-4318 hsa-miR-4319 hsa-miR-432-3p hsa-miR-432-5p
hsa-miR-4322 hsa-miR-4323 hsa-miR-4324 hsa-miR-4325 hsa-miR-4326 hsa-miR-4327 hsa-miR-4328 hsa-miR-4329 hsa-miR-433-3p hsa-miR-4330 hsa-miR-4418 hsa-miR-4420 hsa-miR-4421 hsa-miR-4422 hsa-miR-4423-3p hsa-miR-4423-5p hsa-miR-4425 hsa-miR-4426 hsa-miR-4427 hsa-miR-4428 hsa-miR-4429 hsa-miR-4430 hsa-miR-4432 hsa-miR-4433a-3p hsa-miR-4433a-5p
hsa-miR-4433b-3p hsa-miR-4433b-5p hsa-miR-4434 hsa-miR-4435 hsa-miR-4436a hsa-miR-4436b-3p hsa-miR-4436b-5p hsa-miR-4437 hsa-miR-4438 hsa-miR-4439 hsa-miR-4441 hsa-miR-4443 hsa-miR-4445-3p hsa-miR-4445-5p hsa-miR-4446-3p hsa-miR-4446-5p hsa-miR-4447 hsa-miR-4448 hsa-miR-4450 hsa-miR-4451 hsa-miR-4452 hsa-miR-4453 hsa-miR-4454 hsa-miR-4455 hsa-miR-4456
hsa-miR-4457 hsa-miR-4458 hsa-miR-4460 hsa-miR-4463 hsa-miR-4464 hsa-miR-4465 hsa-miR-4466 hsa-miR-4467 hsa-miR-4468 hsa-miR-4469 hsa-miR-4470 hsa-miR-4471 hsa-miR-4472 hsa-miR-4473 hsa-miR-4474-3p hsa-miR-4474-5p hsa-miR-4475 hsa-miR-4476 hsa-miR-4477a hsa-miR-4477b hsa-miR-4478 hsa-miR-4479 hsa-miR-448 hsa-miR-4480 hsa-miR-4481
hsa-miR-4482-3p hsa-miR-4483 hsa-miR-4484 hsa-miR-4485-5p hsa-miR-4486 hsa-miR-4487 hsa-miR-4488 hsa-miR-4489 hsa-miR-4490 hsa-miR-4491 hsa-miR-4492 hsa-miR-4493 hsa-miR-4494 hsa-miR-4495 hsa-miR-4497 hsa-miR-4498 hsa-miR-4499 hsa-miR-449a hsa-miR-449b-3p hsa-miR-449b-5p hsa-miR-449c-5p hsa-miR-4500 hsa-miR-4501 hsa-miR-4503 hsa-miR-4504
hsa-miR-4505 hsa-miR-4506 hsa-miR-4507 hsa-miR-4508 hsa-miR-4509 hsa-miR-450a-1-3p hsa-miR-450a-2-3p hsa-miR-450b-3p hsa-miR-450b-5p hsa-miR-4510 hsa-miR-4511 hsa-miR-4512 hsa-miR-4513 hsa-miR-4514 hsa-miR-4515 hsa-miR-4516 hsa-miR-4517 hsa-miR-4518 hsa-miR-4519 hsa-miR-451a hsa-miR-451b hsa-miR-452-5p hsa-miR-4520-3p hsa-miR-4520-5p hsa-miR-4521
hsa-miR-4522 hsa-miR-4523 hsa-miR-4524a-3p hsa-miR-4524a-5p hsa-miR-4524b-3p hsa-miR-4524b-5p hsa-miR-4525 hsa-miR-4526 hsa-miR-4528 hsa-miR-4529-5p hsa-miR-4530 hsa-miR-4531 hsa-miR-4533 hsa-miR-4534 hsa-miR-4535 hsa-miR-4536-5p hsa-miR-4537 hsa-miR-4538 hsa-miR-4539 hsa-miR-454-3p hsa-miR-454-5p hsa-miR-455-3p hsa-miR-455-5p hsa-miR-4632-3p hsa-miR-4632-5p
hsa-miR-4635 hsa-miR-4637 hsa-miR-4638-3p hsa-miR-4638-5p hsa-miR-4639-3p hsa-miR-4639-5p hsa-miR-4640-3p hsa-miR-4640-5p hsa-miR-4641 hsa-miR-4642 hsa-miR-4643 hsa-miR-4644 hsa-miR-4645-5p hsa-miR-4646-3p hsa-miR-4646-5p hsa-miR-4647 hsa-miR-4648 hsa-miR-4649-3p hsa-miR-4649-5p hsa-miR-4650-3p hsa-miR-4650-5p hsa-miR-4651 hsa-miR-4652-3p hsa-miR-4652-5p hsa-miR-4653-3p
hsa-miR-4653-5p hsa-miR-4654 hsa-miR-4655-5p hsa-miR-4656 hsa-miR-4657 hsa-miR-4659a-3p hsa-miR-4659a-5p hsa-miR-4659b-3p hsa-miR-4659b-5p hsa-miR-466 hsa-miR-4660 hsa-miR-4661-5p hsa-miR-4662a-3p hsa-miR-4662a-5p hsa-miR-4662b hsa-miR-4663 hsa-miR-4664-5p hsa-miR-4665-5p hsa-miR-4666a-3p hsa-miR-4666a-5p hsa-miR-4666b hsa-miR-4667-3p hsa-miR-4667-5p hsa-miR-4668-3p hsa-miR-4668-5p
hsa-miR-4670-3p hsa-miR-4672 hsa-miR-4673 hsa-miR-4674 hsa-miR-4675 hsa-miR-4676-3p hsa-miR-4676-5p hsa-miR-4677-3p hsa-miR-4677-5p hsa-miR-4678 hsa-miR-4679 hsa-miR-4680-3p hsa-miR-4680-5p hsa-miR-4682 hsa-miR-4683 hsa-miR-4684-5p hsa-miR-4685-3p hsa-miR-4685-5p hsa-miR-4686 hsa-miR-4687-5p hsa-miR-4688 hsa-miR-4689 hsa-miR-4691-3p hsa-miR-4691-5p hsa-miR-4692
hsa-miR-4693-3p hsa-miR-4694-3p hsa-miR-4695-3p hsa-miR-4695-5p hsa-miR-4696 hsa-miR-4697-3p hsa-miR-4697-5p hsa-miR-4698 hsa-miR-4699-3p hsa-miR-4699-5p hsa-miR-4700-3p hsa-miR-4700-5p hsa-miR-4701-3p hsa-miR-4701-5p hsa-miR-4703-3p hsa-miR-4703-5p hsa-miR-4704-3p hsa-miR-4705 hsa-miR-4706 hsa-miR-4707-5p hsa-miR-4708-3p hsa-miR-4708-5p hsa-miR-4709-3p hsa-miR-4709-5p hsa-miR-4710
hsa-miR-4711-3p hsa-miR-4712-3p hsa-miR-4713-3p hsa-miR-4713-5p hsa-miR-4715-3p hsa-miR-4715-5p hsa-miR-4716-3p hsa-miR-4716-5p hsa-miR-4717-3p hsa-miR-4719 hsa-miR-4720-3p hsa-miR-4720-5p hsa-miR-4721 hsa-miR-4722-3p hsa-miR-4722-5p hsa-miR-4723-3p hsa-miR-4723-5p hsa-miR-4724-3p hsa-miR-4724-5p hsa-miR-4725-3p hsa-miR-4725-5p hsa-miR-4726-3p hsa-miR-4726-5p hsa-miR-4727-3p hsa-miR-4727-5p
